# Retinal progenitor cells

Organism: Homo sapiens
Source: PanglaoDB
Organ: Eye
Germ layer: Ectoderm

Canonical markers (7):
- NOTCH1 (notch receptor 1)
- LGR5 (leucine rich repeat containing G protein-coupled receptor 5)
- PAX6 (paired box 6)
- MSI1 (musashi RNA binding protein 1)
- RAX (retina and anterior neural fold homeobox)
- HES1 (hes family bHLH transcription factor 1)
- SOX9 (SRY-box transcription factor 9)

Other markers (6):
- CALB2 (calbindin 2)
- NEFH (neurofilament heavy chain)
- RHO (rhodopsin)
- SAG (S-antigen visual arrestin)
- SIX3 (SIX homeobox 3)
- SIX6 (SIX homeobox 6)
